N-acetylglucosamine-6-o-sulfotransferases (NAG6SF)
Drosophila melanogaster, FlyBase gene groups

Identifier: FBgg0001131
Parent terms: subgroup of Sulfotransferases (STS)

Members (2):
- CG31637 (uncharacterized protein)
- CG9550 (uncharacterized protein)
